Organism: Mus musculus
Source: Alliance of Genome Resources curated wild-type expression
Aspect: anatomical structure

Genes expressed here (22):
- Fbn2 (fibrillin 2): (TS28, immunohistochemistry) PMID:30201140
- Col1a2 (collagen, type I, alpha 2): (TS28, immunohistochemistry) PMID:21643937
- Col5a2 (collagen, type V, alpha 2): (TS19, immunohistochemistry) PMID:25987251
- Mir199a-1 (microRNA 199a-1): (TS28, RNA in situ) PMID:21643937
- Col4a1 (collagen, type IV, alpha 1): (TS11, immunohistochemistry) PMID:29884675; (TS13, immunohistochemistry) PMID:29884675
- Hspa5 (heat shock protein family A (Hsp70) member 5): (TS27, immunohistochemistry) PMID:22527697; (TS28, immunohistochemistry) PMID:22527697
- Chil3 (chitinase-like 3): (TS28, immunohistochemistry) PMID:12101265
- Bgn (biglycan): (TS27, immunohistochemistry) PMID:22355375; (TS28, immunohistochemistry) PMID:22355375
- Fn1 (fibronectin 1): (TS13, immunohistochemistry) PMID:29084802; (TS17, immunohistochemistry) PMID:32258033
- Mir125b-2 (microRNA 125b-2): (TS28, RNA in situ) PMID:21643937
- Col5a1 (collagen, type V, alpha 1): (TS19, immunohistochemistry) PMID:25987251
- Otol1 (otolin 1): (TS27, immunohistochemistry) PMID:20856818
- Col1a1 (collagen, type I, alpha 1): (TS19, immunohistochemistry) PMID:25987251; (TS28, immunohistochemistry) PMID:21643937
- Postn (periostin, osteoblast specific factor): (TS24, immunohistochemistry) PMID:20654714; (TS21, immunohistochemistry) PMID:15042709; 4 more
- Hmcn1 (hemicentin 1): (TS22, immunohistochemistry) PMID:34504132
- Lama2 (laminin, alpha 2): (TS22, immunohistochemistry) PMID:34504132
- Mir199a-2 (microRNA 199a-2): (TS28, RNA in situ) PMID:21643937
- Omd (osteomodulin): (TS28, immunohistochemistry) PMID:22355375; (TS27, immunohistochemistry) PMID:22355375
- Eif3i (eukaryotic translation initiation factor 3, subunit I): (TS27, immunohistochemistry) PMID:22260994; (TS28, immunohistochemistry) PMID:22260994
- Mir125b-1 (microRNA 125b-1): (TS28, RNA in situ) PMID:21643937
- Hspg2 (perlecan (heparan sulfate proteoglycan 2)): (TS28, immunohistochemistry) PMID:10352025
- Fbn1 (fibrillin 1): (TS28, immunohistochemistry) PMID:30201140

Further genes annotated to more specific terms (62):
- Acan (aggrecan)
- Adamts1 (ADAM metallopeptidase with thrombospondin type 1 motif 1)
- Agrn (agrin)
- Ccdc134 (coiled-coil domain containing 134)
- Col15a1 (collagen, type XV, alpha 1)
- Col4a2 (collagen, type IV, alpha 2)
- Col7a1 (collagen, type VII, alpha 1)
- Col8a2 (collagen, type VIII, alpha 2)
- Dag1 (dystroglycan 1)
- Dll4 (delta like canonical Notch ligand 4)
- Dsg1a (desmoglein 1 alpha)
- Emilin3 (elastin microfibril interfacer 3)
- Epo (erythropoietin)
- Epor (erythropoietin receptor)
- Fbln1 (fibulin 1)
- Fgf4 (fibroblast growth factor 4)
- Fgf8 (fibroblast growth factor 8)
- Fras1
- Frem1
- Frem2
- Frem3
- Fst (follistatin)
- Gata4 (GATA binding protein 4)
- Gata6 (GATA binding protein 6)
- Hmcn2 (hemicentin 2)
- Igf1r (insulin-like growth factor I receptor)
- Itga6 (integrin alpha 6)
- Itgb4 (integrin beta 4)
- Lama1 (laminin, alpha 1)
- Lama3 (laminin, alpha 3)
- Lama5 (laminin, alpha 5)
- Lamb1 (laminin B1)
- Lamb2 (laminin, beta 2)
- Lamb3 (laminin, beta 3)
- Lamc1 (laminin, gamma 1)
- Lamc2 (laminin, gamma 2)
- Lamc3 (laminin gamma 3)
- Matn4 (matrilin 4)
- Megf9 (multiple EGF-like-domains 9)
- Nid1 (nidogen 1)
- Nid2 (nidogen 2)
- Npnt (nephronectin)
- Pam16 (presequence translocase-asssociated motor 16)
- Pdgfa (platelet derived growth factor, alpha)
- Pdgfra (platelet derived growth factor receptor, alpha polypeptide)
- Rif1 (replication timing regulatory factor 1)
- Samd1 (sterile alpha motif domain containing 1)
- Sema3f (sema domain, immunoglobulin domain (Ig), short basic domain, secreted, (semaphorin) 3F)
- Slc38a1 (solute carrier family 38, member 1)
- Slc38a2 (solute carrier family 38, member 2)
- Slc38a4 (solute carrier family 38, member 4)
- Smoc2 (SPARC related modular calcium binding 2)
- Sparc (secreted acidic cysteine rich glycoprotein)
- Stab1 (stabilin 1)
- Tcf7 (transcription factor 7, T cell specific)
- Thbd (thrombomodulin)
- Thsd4 (thrombospondin, type I, domain containing 4)
- Tle3 (transducin-like enhancer of split 3)
- Tnc (tenascin C)
- Vcan (versican)
- Vegfa (vascular endothelial growth factor A)
- Vwa2 (von Willebrand factor A domain containing 2)

Structure: extracellular matrix
Identifier: EMAPA:38029
Parent terms: part of mouse
Child terms with annotated genes: basement membrane (68)
